Relations of Homo sapiens PLA2G4D in MSigDB transcription factor motif sets, through Pathway Commons

PLA2G4D has its expression controlled by CEBPG; GABPA; GABPB2; HSF2; ITGAL; LEF1; ZEB1.